Organism: Homo sapiens
Source: Harmonizome dataset GeneRIF Biological Term Annotations
Set type: biological term
Association: gene-biological term associations from literature-supported statements describing functions of genes
Measurement: association by literature curation

Genes (428):
ABCB1, ABL1, ACE2, ACOT13, ADAMTS13, ADIPOQ, ADRB1, AGTR1, AHR, AKR1B1, AKT1, ALB, ALK, AMHR2, ANK1, ANXA2, ANXA7, APLP2, APOE, APP, AQP1, AR, ARRB1, ARRB2, ATF3,
ATF6, ATG13, ATM, ATP13A2, ATR, AURKB, BAK1, BAX, BCHE, BCL2, BCL2L1, BCR, BDNF, BIRC3, BLNK, BMP2, BMP7, BRAF, CASR, CBL, CCNB1, CCNE1, CCR4, CD28, CD37,
CD3D, CD3G, CD4, CD40LG, CD63, CD80, CD86, CDH1, CDH5, CDK2, CDKN1A, CDKN1B, CDKN2A, CDX1, CFL2, CFLAR, CHD1L, CHI3L1, CHRNA4, CHRNA7, CIP2A, CKM, CLDN11, COMP, COMT,
CREB1, CRK, CSF2, CTNNB1, CTSC, CXCL10, CXCL12, CXCL9, CXXC1, CYBA, CYLD, CYP27B1, CYTH2, DAB2, DBH, DDIT4, DEFB103B, DEFB4A, DIABLO, DIO2, DISC1, DMD, DNAJC9, DNM1L, DOCK8,
DRD2, DRD4, DUOX2, DUOXA2, DUSP1, E2F1, ECE1, EDNRA, EDNRB, EGF, EGFR, EIF2AK2, EIF2S1, ENG, EP400, EPAS1, EPCAM, EPHA8, EPO, ERCC4, ERN1, ETS1, F2, F2R, F2RL1,
F2RL3, F3, F5, FASLG, FBXO7, FBXW7, FCGR1A, FCGR2A, FGF2, FGF23, FGF7, FGFR2, FGFR4, FHOD1, FLT3, FN1, FOS, FOSB, FOXM1, FOXP3, FTO, GAB1, GAPDH, GATA2, GBF1,
GC, GCH1, GDNF, GFI1B, GH1, GHRL, GJA1, GLP2R, GNRHR, GP6, GPER1, GPR55, GRAP2, GRIK5, GRPR, GSK3B, GSTM1, H2AZ1, H3C14, HDAC2, HDAC3, HDAC5, HFE, HGF, HIF1A,
HLA-A, HLA-C, HLA-DQB1, HLA-DRB1, HLA-E, HMGB1, HMOX1, HRAS, HSD11B1, HSF1, HSP90AA1, HSPA5, HYAL2, ICAM1, ID2, ID3, IFI16, IFNAR1, IFNAR2, IFNB1, IFNG, IFNL3, IGF1, IGF1R, IGFBP4,
IKBKB, IL10, IL11, IL17A, IL1B, IL2, IL27, IL3, IL33, IL5, IL6, IL7R, INS, ITGA4, ITGAV, ITGB1, ITPA, JAK2, JPH1, JPH2, JUN, KCNE1, KCNH2, KCNJ11, KCNK3,
KCNN2, KCNQ1, KDM4B, KDR, KIDINS220, KIF11, KIR2DL3, KIR2DL4, KISS1, KISS1R, KIT, KITLG, KLF5, KLK1, KRAS, L1CAM, LCP2, LEF1, LEP, LGALS1, LGALS9, LMO2, LRP5, LTA, LTB,
LTB4R, LTBR, MAD1L1, MAD2L1, MAP2K1, MAP2K2, MAP3K3, MAP3K5, MAPK1, MAPK14, MAPK3, MAPK7, MAPK8, MBL2, MCL1, MCU, MELTF, MET, MICU1, MID1, MIF, MIR1275, MIR132, MIR192, MIR19A,
MIR21, MIR27A, MIR548M, MLANA, MMP1, MSLN, MSS51, MTHFR, MTOR, MUC1, MYC, MYO5B, MYOG, NEWENTRY, NFATC1, NFKB1, NGFR, NHERF1, NLRP3, NOS2, NOS3, NOTCH1, NOX1, NOX4, NOX5,
NPM1, NR4A2, NT5E, NUDC, P2RX4, P2RX7, P2RY1, P2RY11, P2RY12, PCNA, PDE1A, PDGFRA, PDGFRB, PDX1, PF4, PGF, PGM1, PIK3CA, PIK3CG, PIM1, PLA2G6, PLA2G7, PLK2, PLK4, PML,
PNPLA3, PON1, PPARG, PPARGC1A, PPM1D, PPP1CC, PPP3CB, PPP4R1, PRKACA, PRKD1, PRKD2, PSEN1, PTGS2, PTH, PTK2, PTK6, PTPN1, RAPGEF2, RBP4, RELA, RHOA, RIPOR2, RIT1, ROR1, RPS6KB1,
RYR3, S100A8, S100A9, S1PR1, SALL4, SCN1A, SCN4A, SELE, SELP, SERPINA1, SERPINE1, SERPINF1, SFRP1, SGPL1, SHH, SIRT1, SLC25A13, SLC28A2, SLC28A3, SLC4A1, SLC5A7, SLC6A4, SLC9A1, SMAD3, SNAI1,
SNAI2, SOCS1, SOCS3, SOD1, SOS1, SPHK1, SPP1, SPRY2, SRC, STAT1, STAT3, STAT4, STOML2, SULF1, TACR1, TACR2, TACR3, TCF3, TCF7, TEC, TGFB1, TGFBR1, TGM2, THRB, TIAL1,
TLR4, TNC, TNF, TNFAIP3, TNFRSF11B, TNFRSF12A, TNFRSF1A, TNFSF11, TNFSF4, TNFSF9, TP53, TPSAB1, TREM1, TRIM26, TRMT2A, TRPV4, TTK, UBR1, ULK1, ULK2, URI1, VAV3, VEGFA, VIM, VWF,
WEE1, XAF1, XIAP

Gene set: sustained
